CDK5 (cyclin dependent kinase 5)
Homo sapiens, KEA3, GTEx.coexp library

Content: genes co-expressed with the kinase across GTEx samples

Co-expressed genes (300):
AASDHPPT, ABHD8, ACOT7, ACTL6B, ACTR3B, ADGRA1, ADGRB1, ADGRB2, AGAP2, AJAP1, AK5, ANKRD34C-AS1, ANKS1B, AP1S1, APBA1, ARF3, ARHGEF9, ARNT2, ASIC2, ASPHD1, ASPNAT, ASTN1, ATCAY, ATP6V0E2, ATP6V1H,
B4GAT1, BAIAP2-DT, BEX1, BEX2, BEX4, BEX5, BRINP1, BRINP2, BRSK1, BTBD9, C11orf87, C1orf216, C1QTNF4, C2CD2L, C2orf80, CA11, CACNA1E, CACNG3, CACNG7, CACNG8, CADM2, CALM3, CAMK1G, CAMKK1, CAMKV,
CASKIN1, CCDC106, CCM2, CDH8, CDH9, CDIP1, CDK5R1, CDK5R2, CELF2-DT, CELF4, CELF5, CEND1, CEP15, CGREF1, CHN1, CHRM1, CHRNB2, CIT, CLEC2L, CPLX1, CPNE6, CRACDL, CSMD1, CSPG5, CSRNP3,
CTNNA2, CTNND2, CTXN1, CTXN2, CYFIP2, CYP46A1, DACH2, DCTN1-AS1, DCX, DEAF1, DGKZ, DLG2, DLG4, DLGAP2, DLGAP3, DLL3, DNAJC5, DPF1, DPP10, EFNB3, EIPR1, ELFN2, EPB41L1, EPHX4, FAIM2,
FAM120A2P, FAM171A2, FBLL1, FBXL16, FBXO41, FDX2, FGF13, FKBP1B, FOXG1, FRMPD4, FRRS1L, FSD1, FXYD7, GABRB3, GABRG2, GAD1, GAP43, GDAP1, GDAP1L1, GLRB, GNAO1, GNB1, GNG3, GPR45, GRIA2,
GRIA3, GRIN1, GRIN2B, GRM7, HAR1B, HCN2, HPCAL4, HSD11B1L, ICAM5, IDS, INA, ITPKA, JAKMIP1, JPH3, JPH4, KBTBD11, KCNAB2, KCNF1, KCNH3, KCNIP1, KCNIP4, KCNJ4, KCNK4, KCNQ2, KCNQ3,
KIAA0319, KIAA1549L, KIF1A, KIF3C, KIRREL3, KRT222, LAGE3, LANCL2, LASP1NB, LGI1, LIN28B-AS1, LINC01122, LINC01963, LINC02389, LINGO1, LMTK3, LRRC4B, LRRC4C, LRRC7, LRRTM1, LRRTM2, LRRTM3, LRTM2, LYSMD2, MAGEE1,
MAP1A, MAP2, MAP3K10, MAP7D2, MAPK10, MGAT5B, MIR124-2HG, MLF2, MLLT11, MMP17, MORN4, MYT1L, NAGPA, NAP1L2, NAPB, NCS1, NECAB2, NETO1, NIM1K, NRCAM, NRG3, NRGN, NRSN1, NRSN2, NSF,
NSG2, NYAP1, OMG, PACSIN1, PCDH8, PDZD4, PGBD5, PHF24, PIANP, PIN1, PLPPR3, PLPPR4, PLPPR5, PNMA2, PNMA8A, PNMA8B, PPFIA2, PPP1R16B, PPP2R2B, PPP2R2C, PPP3R1, PPP4R4, PREPL, PRKACB, PRKAR1B,
PRKCG, PRMT8, PRR7, PRRT3, PSD, PTPRN2, RAB39B, RAB3A, RAB6B, RALYL, RAPGEF4-AS1, RASGEF1A, RASL10A, REEP2, RGS7, RIMKLA, RIMS4, RNF187, RNF208, RNFT2, RTN3, RUNDC3A, SCAMP5, SEMA6B, SEPTIN3,
SEPTIN5, SERP2, SH2D5, SHISA7, SLC25A23, SLC4A10, SLC9A6, SMIM10L2A, SMIM10L2B, SMIM45, SNAI3-AS1, SNN, SNPH, SNTG1, SNX32, SORCS3, ST8SIA3, STK32C, STMN3, STOML1, SULT4A1, SV2A, SVOP, SYN1, SYN2,
SYNGR3, SYP, SYT11, SYT3, SYT5, TAGLN3, THY1, TMEM121, TMEM132D, TMEM271, TMEM59L, TPPP, TSPAN7, TSPYL1, TTBK1, TUBB2A, UCHL1, VSTM2A, VSTM2A-OT1, VSTM2B, WNT10B, WSB2, YJEFN3, ZDHHC22, ZNF365
